Organism: Gallus gallus
Source: Gene Ontology annotations
Aspect: molecular function
Evidence codes: IBA biological aspect of ancestor; IEA electronic annotation; ISS sequence or structural similarity

Genes annotated directly (2):
- GNMT (glycine N-methyltransferase): enables, IBA
- BMT2 (base methyltransferase of 25S rRNA 2 homolog): enables, ISS; IEA

Genes annotated directly: enables, IEA (11):
PCIF1, ZCCHC4, SPOUT1, CBS, TSR3, N6AMT1, TFB1M, METTL3, SUV39H2, PRMT1, MOCS1

Shown not to apply (1):
- METTL14 (methyltransferase like 14): enables, ISS

GO term: S-adenosyl-L-methionine binding
Binding to S-adenosyl-L-methionine.
Identifier: GO:1904047
Parent terms: is a cation binding; is a sulfur compound binding
